Gene list: MP_ABNORMAL_RENAL_FILTRATION
Species: Mus musculus
Database: MSigDB 2026.2.Mm, Mammalian Phenotype Ontology
Description: any anomaly in the renal system process in which fluid circulating through the body is filtered through a barrier system
Exact source: MP:0013285

Members (54):
Abcg2, Adcy3, Adcy6, Adm, Agt, Agxt, Aprt, Arhgdia, Asl, Braf, Clcnkb, Clec2h, Col4a3, Col4a4, Crim1, Cybb, Emcn, Ermp1, Fxyd4, Gata5, Grm1, Guca2b, Hnf1a, Hp, Ins2,
Kcnj1, Kcnk5, Kcnmb1, Lamb2, Lepr, Lgmn, Lin7c, Magi2, Mas1, Myo1e, Parp1, Pik3c2a, Ptgs1, Ptgs2, Ptpro, Ren1, Scube3, Sgk1, Slc12a1, Slc14a1, Slc23a1, Slc4a1, Slc4a5, Slc5a2, Tnfaip2,
Umod, Vav2, Vav3, Vegfa
